# endoplasmic reticulum tubular network membrane organization

Organism: Rattus norvegicus
Source: Gene Ontology annotations
Aspect: biological process
Evidence codes: IBA biological aspect of ancestor; ISO sequence orthology; ISS sequence or structural similarity

A process that is carried out at the cellular level which results in the assembly, arrangement of constituent parts, or disassembly of the endoplasmic reticulum (ER) tubular network membrane.

Genes annotated directly (8):
- Rtn1 (reticulon 1): involved in, IBA
- Atl3 (atlastin GTPase 3): involved in, ISS; ISO
- Rtn4 (reticulon 4): involved in, ISS; IBA; ISO
- Atl2 (atlastin GTPase 2): involved in, ISO
- Atl1 (atlastin GTPase 1): involved in, ISS; ISO
- Rtn2 (reticulon 2): involved in, IBA
- Rtn3 (reticulon 3): involved in, IBA
- Arl6ip1 (ARL6 interacting reticulophagy regulator 1): involved in, IBA; ISO

Identifier: GO:1990809
Parent terms: is a endoplasmic reticulum tubular network organization; is a endoplasmic reticulum membrane organization
